# neurofibroma

Organism: Rattus norvegicus
Source: Rat Genome Database disease ontology annotations
Evidence codes: ISO sequence orthology

A moderately firm, benign, encapsulated tumor resulting from proliferation of SCHWANN CELLS and FIBROBLASTS that includes portions of nerve fibers. The tumors usually develop along peripheral or cranial nerves and are a central feature of NEUROFIBROMATOSIS 1, where they may occur intracranially or involve spinal roots. Pathologic features include fusiform enlargement of the involved nerve. Microscopic examination reveals a disorganized and loose cellular pattern with elongated nuclei intermixed with fibrous strands. (From Adams et al., Principles of Neurology, 6th ed, p1016)

Genes annotated directly (8):
- Nf2 (NF2, moesin-ezrin-radixin like (MERLIN) tumor suppressor): ISO from ClinVar PMID:12566519
- Kit (KIT proto-oncogene receptor tyrosine kinase): ISO PMID:7692836
- Kdm6b (lysine demethylase 6B): ISO PMID:23748155
- Spred1 (sprouty-related, EVH1 domain containing 1): ISO from ClinVar PMID:17704776
- Cbl (Cbl proto-oncogene): ISO from ClinVar PMID:20694012
- Nf1 (neurofibromin 1): ISO from ClinVar PMID:10094256; ISO from CTD PMID:25119042
- Brip1 (BRCA1 interacting DNA helicase 1): ISO from ClinVar PMID:25741868
- Suz12 (SUZ12 polycomb repressive complex 2 subunit): ISO from CTD PMID:25119042

Further genes annotated to more specific terms (22):
- Kdr (kinase insert domain receptor)
- Rora (RAR-related orphan receptor A)
- Vegfa (vascular endothelial growth factor A)
- Gabbr1 (gamma-aminobutyric acid type B receptor subunit 1)
- Lztr1 (leucine zipper like post translational regulator 1)
- Dcaf8 (DDB1 and CUL4 associated factor 8)
- Lrsam1 (leucine rich repeat and sterile alpha motif containing 1)
- Axl (Axl receptor tyrosine kinase)
- Ext1 (exostosin glycosyltransferase 1)
- Smarce1 (SWI/SNF related BAF chromatin remodeling complex subunit E1)
- Arid1b (AT-rich interaction domain 1B)
- Tlk2 (tousled-like kinase 2)
- Map2k2 (mitogen activated protein kinase kinase 2)
- Bglap (bone gamma-carboxyglutamate protein)
- Ptpn11 (protein tyrosine phosphatase, non-receptor type 11)
- Smarcb1 (SWI/SNF related BAF chromatin remodeling complex subunit B1)
- Nras (NRAS proto-oncogene, GTPase)
- Brpf1 (bromodomain and PHD finger containing, 1)
- Slc19a3 (solute carrier family 19 member 3)
- Mxi1 (MAX interactor 1, dimerization protein)
- Notch1 (notch receptor 1)
- Rnf135 (ring finger protein 135)

Identifier: DOID:962
Synonyms: neurofibromas
Parent terms: is a peripheral nerve sheath neoplasm
Child terms with annotated genes: neurofibroma of spinal cord (1); neurofibrosarcoma (4); plexiform neurofibroma (2); neurofibromatosis (21)
